PFOCR Pathways 2023
Organism: Homo sapiens
Source: Enrichr
Each entry lists genes read from a pathway figure of a published paper.

BAX, ATM, CDK1, BID, ATR (PMC2948275 F1)
AR, NRAS, HGF, MITF, MET, BRAF, EGFR (PMC5957297 F3)
APP, TF, PINK1, BDNF, HTT, TRF, LRRK2 (PMC2949087 F5)
TLR2, MYD88, TRAF6, RAC1, HMGB1, TLR4, CDC42 (PMC2949127 F3)
GAB1, RAC1, CRK, GRB2, ETS1, CDC42 (PMC2949647 F1)
STAT1, STAT2, IFI35, IRF9, IFI6, PIAS1, WARS1, JAK1 (PMC2949777 F5)
MTRR, CBS, RFC1, MTHFR, GART, MTR, TYMS (PMC2949778 F1)
APC, CDH1, NET1, CDK1, CIB2 (PMC2950025 F1)
MAGOH, ELF2, CTIF, ELF3, PDCD4, PABPC1 (PMC2950652 F2)
RAD51, RAD52, BLM, RMI1, BRCA2 (PMC3648520 F1)
PC, PCX, ACAA1A, ACAT1, ACAA2, ACAA1, ACAT3, ACAT2 (PMC2951839 F1)
TF, CD4, BCL11B, TRF, CD48, RUNX3, CD44 (PMC2952389 F1)
PCNA, EGF, PI3, GATA6, BRAF, GRB2, RALGDS (PMC2952500 F1)
STIM1, ORAI3, AKT2, ORAI1, MTOR, LTC4S (PMC4796280 F2)
SHH, STAT1, IFNGR1, IFNGR2, STAT3, IFNG, JAK1, JAK2 (PMC5065109 F2)
SRC, FLT3, PIK3CA, ERBB2, AKT1, AKT2, MTOR, FGFR2 (PMC3668835 F4)
AHI1, SHH, PCM1, ARL13B, INPP5E, CEP290 (PMC2953617 F2)
SOCS3, TF, STAT3, TRF, IRF8, TLR4 (PMC4561113 F3)
CASP9, BAD, CDK2, TSC2, MTOR, MDM2 (PMC2954189 F1)
SRC, PAK1, NODAL, EGFR, VAV2 (PMC2954727 F1)
MRE11, ATM, BRCA1, RAD50, RAD1, ATR, ATRIP, MDM2 (PMC2954851 F2)
AR, NOTCH1, USP7, GMPS, PTEN, TRIM21, FOXO4, MDM2 (PMC6986459 F1)
ACLY, FAS, PTEN, HMGCR, MAPK1 (PMC2955448 F1)
SHH, STK36, SMO, HHIP, SUFU (PMC2955764 F1)
CASP8, CASP9, DIABLO, CASP7, CASP10, XIAP, CASP3, BID (PMC2956082 F6)
CASP9, APAF1, FAS, BAX, FADD, BID (PMC2956119 F1)
CASP9, APAF1, FAS, FADD, BID (PMC2956119 F3)
EPO, LDHA, VHL, ADM, PTEN (PMC4110478 F1)
GSK3B, APC, CDH1, LRP6, LRP5, MET (PMC2957472 F3)
PCNA, CDK6, CDH1, CDK4, ATM, CDK1, MDM2 (PMC2957893 F3)
SGCG, SGCD, SGCB, MYL2, SGCA, TNF, DMD (PMC6230871 F3)
SON, CA3, PC, PCX, KLHL27, CCK (PMC2958210 F12)
TBCE, ARL2, TBCD, TBCC, TBCB, TBCA (PMC2958230 F1)
AR, RP1, TRA, TIRAP, TRAF2 (PMC2958907 F1)
NELL1, BMP2, SMAD4, SMAD1, SMAD6, RUNX2 (PMC2959101 F4)
GRK2, CDK4, GRB2, SMAD7, MTOR, SHE (PMC4899619 F2)
EPO, MAPKAPK2, MAPKAPK3, VHL, BNIP3, TGFA, MTOR, EGFR (PMC2963103 F1)
EPO, MAPKAPK2, MAPKAPK3, BNIP3, MTOR, EGFR (PMC2963106 F2)
STAT1, CCL22, CSF1, IFNG, CCL5 (PMC2963118 F2)
MYD88, STAT1, NLRP3, FADD, TLR4 (PMC5364818 F2)
